Organism: Homo sapiens
Source: Enrichr library Reactome Pathways 2024
Set type: genes taking part in a curated pathway
Resource: https://reactome.org/download-data

Genes (9):
- RHOA (ras homolog family member A)
- LINGO1 (leucine rich repeat and Ig domain containing 1)
- ARHGDIA (Rho GDP dissociation inhibitor alpha)
- NGFR (nerve growth factor receptor)
- OMG (oligodendrocyte myelin glycoprotein)
- RTN4 (reticulon 4)
- RTN4R (reticulon 4 receptor)
- MCF2 (MCF.2 cell line derived transforming sequence)
- MAG (myelin associated glycoprotein)

Set: Axonal Growth Inhibition (RHOA Activation)
